hsa-miR-548aj
Homo sapiens, Harmonizome dataset TargetScan Predicted Nonconserved microRNA Targets

Link: http://www.targetscan.org/cgi-bin/targetscan/vert_70/targetscan.cgi?mirg=hsa-miR-548aj
Set type: microRNA
Association: target gene-microRNA associations predicted using nonconserved miRNA seed sequences
Measurement: association by computational motif search

Genes (1138):
B3GAT1, DLGAP2, SLC17A2, MPHOSPH9, NUP107, SERPINB8, C16orf46, LHX9, NSMCE3, INTS10, PPIH, DMRTA1, FBXL20, CYP24A1, TLR10, HNRNPF, DNAJC19, NANOGNB, ZNRF2, TM7SF3, TCEA1, TXNIP, DAZL, YAF2, BMX,
ARHGAP45, C4orf51, NRBP2, MED30, CCL3L1, CNST, KCTD3, NUP62CL, TMEM87A, RUMY1, TLDC2, SP1, ADH7, NFU1, RECQL, LEMD3, FOXJ1, USP13, DIMT1, ZNF610, B3GALNT2, MDFIC, PSIP1, HECTD2, CCL3L3,
SLC16A7, TM4SF4, NPM3, PUS7L, ASNSD1, BCAR1, TMPRSS11F, WEE2, PTPRK, NXPE1, GAS1, TVP23C, TVP23B, CCZ1, ANKRD28, KIAA0586, RBM44, ZNF608, TEX55, HR, ANO5, ITGAE, DDA1, SOS2, DCP2,
RIPPLY3, STIM2, KIAA1210, CCDC73, SNX31, WDR44, PRKDC, TMEM67, CNKSR2, GUCY1B1, SMAD6, EDNRB, SUFU, LYSMD3, PRPF6, AGR3, PSPC1, AK9, EXOSC9, IFI16, GABPB1, SLITRK3, ABCD3, ALG10, DDX55,
DCAF17, SNX14, POLR1D, RUMY2, EMC1, DCHS2, RUMY4, GPR75-ASB3, PDE4DIP, SGO1, TDRD6, ZNF518A, CROT, RSPO3, DCDC2, IRAK3, ZNF492, DEPDC1B, NKAPL, DNAAF4, GOLGA5, SRSF8, TANC1, GPR160, PIK3C3,
TRHDE, ICE2, BDP1, L2HGDH, CCDC121, VCPIP1, CCDC102B, BEST4, TXNRD3, TOR1AIP2, PPP2R2B, ASB3, CWC25, GPR37, ZIC2, MDC1, PDE4D, SERPINB7, AZIN1, MIR646HG, ACTR3B, ANAPC1, ZNF519, KNTC1, PLCL2,
TSLIG2, PTH2R, EPG5, FBXO43, WBP4, SNW1, ZNF423, SNAPC1, WDR5, TMED2, DNMT1, CALHM2, TSLP, CASP12, DNA2, DNAH14, OXGR1, PTPRZ1, MRPL44, BANK1, SLC68A1, RIOX2, SP100, SLITRK4, COL5A1,
AGBL3, PIAS2, SCLT1, DPH6, SPINT2, SMARCB1, SNAI2, KRTAP4-3, CILK1, WHAMM, SLC22A3, ABCA5, RNF139, AFF1, ABI3BP, COL15A1, PCGF3, UBE2Z, HENMT1, COA5, FBLN2, ZNF236, BORCS5, FRA10AC1, CARTPT,
ASPH, LINC02860, LUC7L3, SBNO1, ACVR1C, FAM177A1, LNX1, FUCA2, RFT1, LRGUK, SRR, LSM14A, HDX, SLC35D1, OAS3, PCDHB12, AGK, FARP1, PPIL2, SLC9A1, CFTR, ZNF860, PABPC5, ALG10B, RAI14,
LAMTOR3, GTF2B, FAM220A, FMO5, YIPF4, NIN, PTCH2, BTG2, SLITRK2, DCX, JARID2, EPOR, ZNF750, DENND1B, ENTPD2, VHL, AGGF1, KLF5, SCFD2, CHFR, RFX8, RSBN1, ALDH18A1, TRDMT1, FNIP1,
C5orf15, PDGFRL, AGO2, AK4, DDX4, TMX2, ABCD4, NDUFAF7, CCNC, SKIC3, PADI4, POLR1F, RIOK1, FAM171B, SNX16, BMERB1, ZNF568, DHX32, FBXL17, MMP20, U2SURP, RPGR, ATP8B1, GIMAP1, DLD,
OSBPL3, CCL3, CRISP1, C17orf58, JRKL, PALM2AKAP2, SIK1, SIX6, ZNF326, NEMP1, RBBP8, MLLT3, ZNF280D, HPRT1, IL4, MTFMT, SERBP1, PPM1B, C15orf40, TNPO1, SMC6, STYX, PRPF38A, OCLM, HSPA9,
DHFR, TBC1D32, SATB2, PRRC1, MRTFB, CIP2A, PDSS1, ADAM17, BPNT1, ACTN2, CALU, TRIM5, DPH7, ERO1A, OSTM1, PENK, ROCK2, HACE1, CFAP61, CTXN3, ZNF333, KIAA0753, IL1B, ZDHHC21, MAPK6,
RASGRP1, PROSER2, TMEM50A, ADAM9, KLRG1, RNF111, CTCFL, GAL3ST1, HS3ST3A1, UBE2D1, FBXL5, LY75, TAF2, MMP8, SLCO5A1, ARL6IP5, NUP133, SYNRG, HMGB1, KIF18A, VPS37A, ADAM28, BANF1, NUDT21, YEATS4,
EFR3A, FAM81A, REDIC1, RAC1, RNF138, LINC02915, ACTR6, NAPG, AOX1, CRYL1, KCNMB2, MEF2C, DSG3, MATR3, ZBTB40, SOX11, PLIN2, ZNF507, GGCX, HNF4G, ERBB2, ACOT2, TENT2, UNG, SUB1,
CLGN, CBFB, ZNF20, SPDYA, GSR, ZFP1, ZNF460, PGRMC1, IQGAP2, L3MBTL3, ZNF322P1, BLM, NOC3L, ZNF529, PHF20L1, ITGAV, SELENOF, PLAC8L1, EAF1, N4BP2L2, MOB4, BLOC1S6, IBSP, CDPF1, DLX3,
STRA6, KBTBD4, RAD54B, ZYG11A, MKNK2, MAP2, TBX2, CFAP65, TEX15, PROK2, FCHO2, C2CD4B, ATP6V1E2, HSPE1-MOB4, WDR43, TLL1, CNOT12, LAPTM4A, CXCR4, ARL4A, KLHL9, ADCY7, RFX3, ABCG2, ZNF678,
RELCH, GSK3B, ZBTB1, DUT, CD86, TXK, POFUT1, MAP3K2, ANK3, NMUR2, RRP15, PARP12, RPS6KA6, B3GALT2, FGFR2, CXCL8, CRIM1, EML2, GPR137B, COLGALT1, GPR155, TMTC4, CD163, EXOG, MLLT11,
ARV1, ABCC5, WDR37, LCA5, BBS5, UTP23, ARF1, TBL1X, FYB1, LRIT3, DMXL2, TSPO, CCDC125, GOLPH3, PM20D2, FYTTD1, SLC18B1, LEKR1, CNOT11, PRELID3B, FSAF1, PHF14, ST6GALNAC3, VPS13C, ENO4,
SERPINB1, SERPINB2, SPATA13, USP9Y, RIMKLB, AGMO, RTL9, HIGD2A, CRHBP, RBM24, TSR1, SLC4A7, ALKBH8, SUCNR1, RANBP3L, TP53BP2, RGS13, SWAP70, DNAJB14, ATP6V0A2, ZNF367, FAM174B, WDR76, MCTP1, UTP11,
CSF3R, LIMS1, DCAF8L1, SQLE, IL33, EYA1, ST8SIA4, DCLRE1B, NWD2, CFLAR, FAM216B, RUVBL1, PKN2, WSB1, ETNK1, PIGP, G2E3, ZSCAN23, HERPUD1, ANKRD10, DTX3L, SLC15A2, ZNF107, TKTL1, OSBPL8,
CDKN2B, CNTNAP3, IRAK2, ZNF200, SERP1, KDELR3, SIX4, STAM, ZBTB18, ZNF772, HACD1, ZNF23, COG6, SART3, GJD3, AASDHPPT, IDS, PABPC1L2A, FRY, STRN3, ZMYM4, S1PR3, HEY1, BZW1, WDR83OS,
ITGA4, FCER1A, ADAM12, IFT70A, SNRPD1, CKMT2, FXR1, SMIM13, BBOX1, IGSF5, FGFR1OP2, ZNF33B, TTC14, ZNF140, RRH, MTPAP, KLHL42, KRT222, PIK3IP1, GABRB3, ATOSA, AKIRIN1, DAZ3, DAZ2, DAZ1,
DAZ4, PWWP2A, DEK, B4GALT4, RPIA, NAP1L1, FZD1, ZNF382, LPAR4, SUN2, DLG3, ATL2, FAN1, NDFIP1, FLCN, CDC14A, KLHL20, SGMS1, CEP41, SOST, CYP17A1, DZIP1, FBXL4, RPL31, ABCA1,
GRPR, DENND4C, PTGS2, TRUB1, SMC1B, BHLHE40, HAS3, LMBR1, IMP3, DRAM2, PEX19, ZNF814, ZNF469, PRMT3, LMAN1, XKRYP7, NR3C2, S100PBP, CPPED1, MTRF1L, AKAP5, DZANK1, VPS4B, ZNF845, ELAVL1,
GTF3C3, EID1, GSS, THOC3, CEP57L1, CSF1, CLVS1, ANAPC16, SHPRH, XKRY, LIFR, PELI2, ITGAD, HOXA10, PDK1, SORBS2, ADSS2, FAM76A, PPA2, KRIT1, GATAD1, DYNLT3, SYNPO2, PTPN21, DAAM1,
COPS3, RBAK, DSC2, PLGRKT, JAK2, FHDC1, FTH1, CERKL, RASGEF1A, CHAC2, SEC22A, ACTR10, ZFP69, PARG, UBR7, RGPD5, NFXL1, MYNN, ANGPTL5, CLASP2, KAT2B, PIEZO1, ANXA2R, FAT4, ANKH,
SLC10A4, ARHGEF26, IL6R, NMNAT1, LGR4, GCC2, CR2, RGPD4, HERPUD2, CYP1B1, GFI1, CDC42, ARHGAP32, HECTD1, FAM3C, PDLIM2, CDNF, DCAF4L2, ISM1, TRIM33, RFK, SPOCK3, SLCO3A1, GPR75, TMEM14A,
KLF11, MICAL3, RAB4A, CCDC81, PEX1, SLC25A16, NAGPA, ESM1, AGT, UACA, PDE1A, GUCY1A1, PNPLA4, RBMS3, USP47, ANO6, SLC9D1, SEC62, PTPDC1, CTDSPL2, HPS3, NHLH2, GBP6, BTBD1, IFT81,
ADGRL4, USP9X, THRB, GADD45A, CAPZA2, SOD2, XG, PROSER1, SLC6A14, RIMS1, PHF21A, DLL1, RAD51AP1, ZNF704, RAB40B, PNN, EREG, KASH5, IMPACT, MMD, LRRFIP1, F13A1, FAM227A, PDGFD, CCNY,
ST18, WARS2, ARL4D, MICU3, SPAG8, GTPBP3, RGPD6, RGPD8, LCOR, TRA2A, SLCO4C1, LRRC2, SEC61B, ARHGAP39, ALS2, PACS2, OSBP, NUP50, MN1, SPOCK1, ARAP2, ABCC9, PLEKHG1, SRI, FAM153B,
THUMPD1, THUMPD3, PCDHB15, SMARCA5, TMEM236, BNIP5, STXBP3, BTBD8, SMCHD1, MRS2, CEMIP2, SLC9A9, ARHGEF39, PTN, FAM217B, ARHGAP18, PBRM1, GDF6, OSTC, XKR6, UXS1, ASB9, ZNF607, C3orf38, JADE3,
LDB1, ITGA2, SRD5A2, FUBP1, PCNX1, ATP7B, ADCY9, EDC3, CBLL1, ATP10D, NFKBIZ, TP63, PROS1, DCTN6, MAP4, ZNF33A, OCIAD2, LMOD2, SCD, ZNF626, RB1, PLA2R1, DACT1, CLPX, KPNA4,
SEC22C, DNAI4, SSU72, ROM1, FUT1, USP37, NUF2, TRPM1, SMG1, SYS1, PGM2, CKAP2L, UPF3B, SESN1, RDH16, CD38, ZNF480, ZNF483, OSBPL10, STEAP4, IKZF2, DIO1, BIRC2, CWC15, KLHL28,
DDOST, HYCC1, PARP16, TJP2, GFPT1, HAUS6, TNFAIP3, SEMA5A, FBXO8, MID2, WASF3, HEXIM1, SLC16A6, WTAP, RNF169, CRISP2, SLU7, PCDHB2, ANKRD22, SLC5A7, KLHL32, IL36B, RPS16, RIMOC1, LYSMD2,
ARHGAP6, ZNF639, B4GALT6, PRR16, TCF24, NFATC3, PPM1K, CREBRF, ERCC6L2, ZNF680, TYW3, SCP2, VASP, PAN3, OTOR, VGLL3, BCCIP, CLDN11, FKBP5, BMPR1B, GIPC2, COL14A1, SPART, FOXF1, KCTD16,
PABIR2, RFPL4B, LSM8, RYK, UBA5, SCN9A, MRI1, PCDH15, CHSY1, OGT, PRMT2, TNFRSF21, POLR3F, KRAS, KLHL4, LHFPL3, RPGRIP1L, DDX60, CLEC7A, KRT12, BOLL, ZKSCAN2, TRIM21, AK2, AMER2,
PURG, TFAM, BNIP3L, SREK1IP1, PRKAR1A, LARP1B, DNAJB7, MMACHC, GALNT3, SLC25A21, RIOK2, CATSPERT, CCDC71L, SDK1, MTNAP1, HYDIN, ZNF552, TNFSF10, SLC30A8, HP1BP3, ZNF587B, EMSY, LHFPL6, KIAA1586, BNIP2,
ARHGEF3, PLEK, PRTFDC1, GTF2IRD2B, RCOR3, KHDRBS3, TARS1, AKAP7, GTF2H2C_2, TMEM229A, STAR, MAGEB1, AGA, ZNF577, ARID4A, ZNF25, ZNF24, CAPRIN1, ADPRH, TNPO3, TTC7A, GPSM1, BZW2, GORAB, RALGAPB,
PHACTR2, SRD5A1, DKK1, OSR1, CFAP418, RASL11B, SPATA9, RELA, GLO1, SORCS1, TMSB4Y, TMEM50B, HMGCS2, UGT8, TBC1D19, TBC1D13, C2orf15, ARHGAP21, EDIL3, VCF1, C8orf58, CCDC3, MANEA, MME, PAIP2,
GTPBP10, CD109, ZFR, ACADL, DGKB, FOCAD, CREB1, EIF1AY, EVI5, BMP3, ADH5, PARD6G, BCHE, ZNF615, SLC5A12, MYEF2, LRRC58, SGPP1, TERT, TTC39B, GAN, THAP2, ADAMTS3, DOP1A, ZCCHC2,
RYR3, ZNF322, PLPPR4, BCAP29, ZDBF2, CAPN14, TARS3, TVP23A, PRKCI, SLC45A2, ARFIP1, LRRC70, ASZ1, DUSP18, PKHD1, CYB5D1, MAGI1, DOK6, ARMC2, SHROOM3, USP48, GTF2IRD2, TIA1, EIF4B, BEX5,
ZNF304, ABI1, N4BP2L1, TRIM2, FANCC, HOXA4, IGSF9, PMAIP1, MAPKAPK2, FOS, PARD3, HTR1F, TMEM209, OTUD7B, ZNF706, MRPL47, UNC119B, ARL15, DDX6, CLCA2, PARP1, RCC2, ISX, IFT54, ERAP1,
RP2, EPPK1, POLI, GRM3, EIF2S3, SETD6, FAM161A, LYPLA1, SP4, RNF114, MRPL20, CMTR2, LRRC66, CAAP1, ZBTB39, LATS1, MDM2, ERP44, TPM3, TMEM71, USP53, B3GALT1, OTUD6B, FHL5, ZNF233,
MED13, PAX3, TES, TIAM2, ATG12, ANKRD18A, IL5RA, TCHP, EGFL8, SLC26A7, SLC5A8, ZCCHC7, NFE2L2, GOLGA4, RIT1, TMEM144, ELAC1, GOSR1, ARL5A, WDR33, IRF4, DRC4, UBLCP1, MCF2L2, NLN,
ZNF682, DDX31, TBC1D9, FRMD4B, ATP4B, MFSD1, TNFSF8, CHUK, RSU1, ADGRG7, DPY19L4, FKBP7, BTBD7
